# positive regulation of vesicle transport along microtubule

Organism: Rattus norvegicus
Source: Gene Ontology annotations
Aspect: biological process
Evidence codes: IBA biological aspect of ancestor; IEA electronic annotation; IMP mutant phenotype; ISO sequence orthology

Any process that activates or increases the frequency, rate or extent of vesicle transport along microtubule.

Genes annotated directly (1):
- Stk11 (serine/threonine kinase 11): involved in, IMP PMID:24643070; IBA; IEA; ISO

Further genes annotated to more specific terms (4):
- Borcs5 (BLOC-1 related complex subunit 5)
- Map2 (microtubule-associated protein 2)
- Mecp2 (methyl CpG binding protein 2)
- Trim46 (tripartite motif-containing 46)

Identifier: GO:1901610
Synonyms: activation of microtubule-based vesicle localization; positive regulation of microtubule-based vesicle localization; up regulation of microtubule-based vesicle localization; up regulation of vesicle transport along microtubule; up-regulation of microtubule-based vesicle localization; up-regulation of vesicle transport along microtubule
Parent terms: is a positive regulation of intracellular transport; is a regulation of vesicle transport along microtubule
Regulates: positively regulates vesicle transport along microtubule
Child terms with annotated genes: positive regulation of anterograde dense core granule transport (3); positive regulation of retrograde dense core granule transport (1); positive regulation of anterograde synaptic vesicle transport (2)
